# UDP-galactose biosynthetic process

Organism: Schizosaccharomyces pombe
Source: Gene Ontology annotations
Aspect: biological process
Evidence codes: IMP mutant phenotype

The chemical reactions and pathways resulting in the formation of UDP-D-galactose, a substance composed of D-galactose in glycosidic linkage with guanosine diphosphate.

Genes annotated directly (3):
- gal7 (galactose-1-phosphate uridylyltransferase Gal7): involved in, IMP PMID:19942659
- uge1 (UDP-glucose 4-epimerase Uge1): involved in, IMP PMID:19942659
- gal10 (UDP-glucose 4-epimerase/aldose 1-epimerase Gal10): involved in, IMP PMID:19942659

Identifier: GO:0052574
Synonyms: UDP-alpha-D-galactose biosynthesis; UDP-D-galactopyranose biosynthesis; UDP-D-galactopyranose biosynthetic process; UDP-D-galactose biosynthesis; UDP-D-galactose biosynthetic process; UDP-galactose biosynthesis
Parent terms: is a nucleotide-sugar biosynthetic process; is a UDP-D-galactose metabolic process
